Relations of Homo sapiens TEX19 in curated interaction databases, through Pathway Commons

TEX19 interacts with AMBRA1 (BioGRID) [PMID 33961781]; ATXN3 (IntAct) [PMID 32814053]; CPSF7 (BioGRID) [PMID 33961781]; CUL9 (BioGRID) [PMID 31343991]; DDA1 (BioGRID) [PMID 33961781]; EIF4ENIF1 (BioGRID) [PMID 33961781]; FYN (BioGRID) [PMID 33961781]; GRN (IntAct) [PMID 32814053]; HIC2 (BioGRID) [PMID 33961781]; KIF1B (IntAct) [PMID 32814053]; LIMD1 (BioGRID) [PMID 33961781]; MARK3 (BioGRID) [PMID 33961781]; METAP1 (BioGRID) [PMID 33961781]; MICU1 (BioGRID) [PMID 33961781]; MRPL4 (BioGRID) [PMID 33961781]; MRPL50 (BioGRID) [PMID 33961781]; PHLDB2 (BioGRID) [PMID 33961781]; POLR1A (BioGRID) [PMID 33961781]; POLR1B (BioGRID) [PMID 33961781]; POTEI (BioGRID) [PMID 33961781]; RADIL (BioGRID) [PMID 33961781]; RCOR1 (BioGRID) [PMID 33961781]; RCOR3 (BioGRID) [PMID 33961781]; RNF11 (IntAct) [PMID 32814053]; RREB1 (BioGRID) [PMID 33961781].
TEX19 interacts with SALL1 (BioGRID) [PMID 33961781]; SALL2 (BioGRID) [PMID 33961781]; SALL3 (BioGRID) [PMID 33961781]; TOP3B (BioGRID) [PMID 35748872]; TRIM55 (IntAct/BioGRID) [PMID 31391242]; TRIM63 (IntAct/BioGRID) [PMID 31391242]; TRIP6 (BioGRID) [PMID 33961781]; TRPT1 (BioGRID) [PMID 33961781]; UBB (BioGRID) [PMID 33961781]; UBR2 (BioGRID) [PMID 33961781]; WDR44 (BioGRID) [PMID 33961781]; WFS1 (IntAct) [PMID 32814053]; ZBTB10 (BioGRID) [PMID 33961781]; ZBTB2 (BioGRID) [PMID 33961781]; ZBTB21 (BioGRID) [PMID 33961781]; ZBTB40 (BioGRID) [PMID 33961781]; ZKSCAN1 (BioGRID) [PMID 33961781]; ZNF195 (BioGRID) [PMID 33961781]; ZNF316 (BioGRID) [PMID 33961781]; ZNF460 (BioGRID) [PMID 33961781]; ZNF490 (IntAct/BioGRID) [PMID 32296183]; ZNF496 (BioGRID) [PMID 33961781]; ZNF561 (BioGRID) [PMID 33961781]; ZNF562 (BioGRID) [PMID 33961781]; ZNF648 (IntAct/BioGRID) [PMID 32296183].
TEX19 interacts with ZNF655 (BioGRID) [PMID 33961781]; ZNF669 (BioGRID) [PMID 33961781]; ZNF724 (BioGRID) [PMID 33961781]; ZNF746 (BioGRID) [PMID 33961781]; ZNF784 (BioGRID) [PMID 33961781]; ZNF791 (BioGRID) [PMID 33961781]; ZNF865 (BioGRID) [PMID 33961781].